Organism: Homo sapiens
Source: miEAA, miRTarBase mature

microRNAs (21):
hsa-miR-106b-5p, hsa-miR-17-5p, hsa-miR-20a-5p, hsa-miR-20b-5p, hsa-miR-3622a-3p, hsa-miR-3622b-3p, hsa-miR-3672, hsa-miR-4433a-3p, hsa-miR-4768-3p, hsa-miR-4786-5p, hsa-miR-4794, hsa-miR-519d-3p, hsa-miR-544b, hsa-miR-664a-5p, hsa-miR-6765-3p, hsa-miR-6849-3p, hsa-miR-6864-3p, hsa-miR-7162-3p, hsa-miR-769-5p, hsa-miR-8066, hsa-miR-93-5p

microRNA set: CTSS
